nutrient reservoir activity
Mus musculus, Gene Ontology annotations

Functions in the storage of nutritious substrates.

Identifier: GO:0045735
Parent terms: is a molecular_function
Aspect: molecular function
Evidence codes: IDA direct assay; IMP mutant phenotype

Genes annotated directly (4):
- Csn2 (casein beta): enables, IDA PMID:21789179
- Wap (whey acidic protein): enables, IMP (occurs in mammary gland milk) PMID:16106354
- Csn1s1 (casein alpha s1): enables, IDA PMID:21789179
- Csn3 (casein kappa): enables, IDA PMID:21789179
